Organism: Drosophila melanogaster
Source: Alliance of Genome Resources curated wild-type expression

Genes expressed here (1):
- Ten-m (Tenascin major): (third instar larval stage, in situ reporter) PMID:24290980

Structure: abdominal posterior ventral multidendritic neuron vdap
Larval class I multidendritic neuron with its soma located relatively posteriorly in the ventral (v) part of a ventral sensory cluster of an abdominal segment (Grueber et al., 2002; Orgogozo and Grueber, 2005). It is a proprioceptor neuron (Heckscher et al., 2015). It fasciculates with branch c of the abdominal segmental nerve (SNc) (Campos-Ortega and Hartenstein, 1997). It has strong outputs to Jaam2 (Heckscher et al., 2015). It does not persist into the adult stage (Shimono et al., 2009).
Identifier: FBbt:00002525
Synonyms: vpda
Parent terms: is a larval abdominal ventral cluster group multidendritic neuron; is a larval multidendritic class I neuron; is a proprioceptive sensory neuron
